# SIX3 (SIX homeobox 3)

Organism: Homo sapiens
Source: DoRothEA, low-confidence levels D and E
Confidence scale: A (highest, curated) to E (lowest, predicted from motifs or co-expression)

Confidence E, positive mode of regulation (503):
ABCA10, ABCA12, ACKR2, ACRBP, ACTL6B, ADCYAP1, ADGRA1, ADGRG5, ADGRL3, AICDA, AKR1B15, AKR1C4, ALDH1L1, ALDH1L2, ALDH3A2, ALG1L1P, AMPD1, ANKRD13A, ANKRD34C, AP2M1, ARHGAP11B, ARHGAP25, ARHGAP32, ARHGAP4, ARHGAP42,
ARMCX4, ARMH2, ASCL1, ASMT, ATAT1, ATG101, ATL1, ATM, ATOX1, ATP8A1, AVIL, AVP, BBS9, BCAN, BCAS1, BCAS3, BEND5, BNIPL, BRCA2, BRF2, BRIP1, BTD, C1orf226, C2CD2L, C4orf50,
C5orf46, C6orf89, CA10, CA14, CABLES1, CACNG1, CACNG2, CACNG3, CACNG7, CALN1, CAMKV, CASP1, CASP12, CAV1, CAV2, CBLB, CCDC12, CCDC141, CCDC171, CCDC182, CCL3, CCL3L1, CCT2, CDC14B, CDK5R2,
CDKL5, CELF4, CEMIP2, CENPQ, CEP128, CEP162, CEP290, CERCAM, CFAP91, CFAP92, CHD2, CHRM3, CIBAR2, CIITA, CIMAP1D, CIMIP1, CLASP1, CLIC5, CLIP2, CNFN, CNPY1, CNTN4, CNTRL, COL10A1, COL6A3,
CORO2A, CPLX2, CPS1, CRH, CSN3, CTBS, CTXN3, CUL7, CYLC1, CYP11B1, CYP3A4, DAAM1, DAZ2, DAZ4, DCLRE1B, DCP2, DDX39B, DEFB123, DGKB, DHX35, DIO2, DIXDC1, DLC1, DLL3, DMBT1,
DMRTA2, DNAH7, DNAI4, DNMT1, DOCK1, DOCK9, DRC5, DRD2, DRG1, EBLN1, ECT2, EDEM1, EGR4, EHF, EIF4ENIF1, ELAPOR2, ELAVL4, ELF5, ENPP2, EPPIN, EPPIN-WFDC6, ERC2, ERGIC1, ERICH3, EXOC1,
FAM156A, FAM156B, FBXO41, FCHO2, FDCSP, FERMT1, FILIP1, FJX1, FMC1, FMC1-LUC7L2, FOCAD, GAB3, GABARAPL2, GABBR2, GABRA1, GABRA5, GABRG2, GAD2, GAL3ST1, GALNTL5, GARIN2, GARIN5B, GARIN6, GAS2L2, GCK,
GCNT1, GCSAML, GH2, GHR, GLYCTK, GNG7, GNGT1, GNRH1, GPALPP1, GPR6, GPRC6A, GRHPR, GRIA2, GRIN1, H4C9, HLA-DQB1, HNRNPUL1, HPCA, HRH3, HSPB9, HTR2C, HTR4, HTR5A, HYCC1, IDO2,
IL17F, IL36G, IMMT, IMPA1, INA, INPP4B, INSL5, IQCF3, IQSEC2, ISL1, ITGA4, ITIH2, JPH3, KANK1, KANSL1L, KAT2A, KAZN, KCNIP2, KCNK15, KCNK7, KCNMB2, KCNQ2, KDM8, KEAP1, KIAA0408,
KIDINS220, KIF13B, KIF25, KIF3A, KIF5C, KLK2, KRTAP19-8, KRTAP3-3, KRTAP4-9, KTN1, KY, LAMA1, LAMTOR4, LARP1B, LARP4, LAS1L, LCE1B, LEPROTL1, LILRA6, LMNA, LMTK1, LPAR5, LRRC19, LRRC30, LRRC7,
LRRTM2, LRTM2, LST1, LTA4H, LTBP3, LY6G6D, MACF1, MAGEA4, MAK, MARK3, MDC1, MET, MGA, MLLT6, MMD2, MMUT, MPZ, MPZL2, MRAP2, MRPL11, MRPL37, MRPS18A, MTCL3, MTFR2, MTIF2,
MYCBP, MYH13, MYOCD, MYT1L, NCAM2, NCAN, NCAPG2, NDE1, NDUFAF7, NEB, NEK1, NEUROD6, NFATC2, NLRP12, NMNAT2, NPC2, NR2E1, NREP, NUMA1, OCRL, ODAD2, OGT, ONECUT2, OPN5, OR10G9,
OR11A1, OR1C1, OR2S2, OR4D5, OR4F6, OR4K13, OR51Q1, OR52K1, OR56A3, OR56A4, OR5K4, OR8G5, OTUD7B, OTX2, P4HB, PAK1, PAK3, PCDH12, PDYN, PIDD1, PIGT, PIK3AP1, PKD1L2, PLCB1, PLCE1,
PLD1, PLS1, PLS3, PML, POC1B, POLR1E, POU3F4, POU6F2, PPARG, PPP1R16A, PPP1R2C, PPP2R2C, PRAM1, PRAMEF1, PRAMEF2, PRAMEF7, PRAMEF8, PREPL, PRG4, PRKAR1A, PRKCE, PRKCG, PRLR, PRMT7, PRR5L,
PRSS37, PRUNE2, PRX, PSG3, PSG5, PSG8, PSG9, PSMA3, PTK7, RAB29, RAB3IP, RABGGTB, RAD50, RAD51D, RANGAP1, RASGRP3, RETSAT, RFX8, RGS7BP, RLF, RMI1, RNF111, RNF126, RNF17, RP1,
RPL27A, RPS20, RPUSD2, RRAGC, RUSF1, RXRG, S100A4, SAP18, SCAMP1, SCG3, SCN1A, SCN3A, SCN8A, SCO1, SCOC, SCRN3, SCTR, SERPINB6, SERPINB9, SGK2, SHTN1, SIRT2, SIX6, SLAMF7, SLC15A5,
SLC17A6, SLC22A6, SLC24A4, SLC25A24, SLC25A36, SLC25A53, SLC32A1, SLC39A13, SLC44A3, SLC9C1, SLITRK2, SLN, SLU7, SMAP2, SMARCAD1, SMIM12, SMIM18, SNAP91, SNCA, SNCB, SNRPD1, SNX14, SNX31, SP140L, ST3GAL6,
STATH, STK31, STRA6, STRIP1, STT3A, SVOP, SYNDIG1L, SYNGR4, SYTL2, SZT2, TACC1, TAS2R14, TBC1D21, TBR1, TCEAL6, TCF3, TCF4, TDRD7, TENM3, TFF2, TG, THEMIS2, TM4SF1, TMEM147, TMEM163,
TMEM17, TMEM196, TMEM225B, TMEM233, TMEM235, TMEM239, TMEM260, TMEM270, TMEM45B, TMEM9, TOP6BL, TRIM37, TRIM39, TRPM3, TRPM8, TRPV6, TSSK4, TTC29, TUBGCP5, TUNAR, TXNDC15, UBASH3A, UBXN6, UNC5D, UNC80,
UTY, UVRAG, VGLL4, VSIG2, VSTM2B, VWA3B, VXN, WDR25, WDR72, WFDC2, WTAP, YTHDF2, YY1AP1, ZDHHC22, ZFAND5, ZHX3, ZNF117, ZNF211, ZNF224, ZNF25, ZNF282, ZNF419, ZNF470, ZNF502, ZNF532,
ZNF567, ZNF655, ZP3
